Compounds and their targets, Probes & Drugs
Organism: Homo sapiens
Each line gives the genes, then the name.

CCR5 (cellular pActivity 4.68) -> FUSCIN
CCR5 (cellular pActivity 4.68); CCR8 (cellular pActivity 5.28); CCR1 (cellular pActivity 5.0) -> MeO-bpy
CCR5 (cellular pActivity 4.87) -> PD243246
CCR5 (cellular pActivity 5.05) -> VARIECOLIN
CCR5 (cellular pActivity 5.1); CCR8 (cellular pActivity 6.4); CCR1 (cellular pActivity 5.91) -> PD246027
CCR5 (cellular pActivity 5.18) -> PD219046
CCR5 (cellular pActivity 7.32) -> PD082295
CCR5 (cellular pActivity 8.0) -> PD080724
CCR5 (cellular pActivity 8.4) -> PD084782
CCR5 (cellular pActivity 8.5) -> NIFEVIROC
CCR5 (cellular pActivity 8.82) -> PD080720
CCR5 (cellular pActivity 8.89) -> PD081015
CCR5 (cellular pActivity 9.05) -> PD128563
CCR5 (cellular pActivity 9.5) -> PD095765
CCR5 (cellular pActivity 9.86) -> DAPTA
CCR5 (inhibitor, antagonist) -> MARAVIROC
CCR6 (cellular pActivity 5.6) -> PD241341
CCR6 (cellular pActivity 5.89) -> PD241243
CCR7 (biochemical pActivity 7.1); CCR6 (antagonist; biochemical pActivity 8.24; cellular pActivity 8.24) -> PF-07054894
CCR7 (cellular pActivity 5.03); CCR6 (cellular pActivity 9.35) -> CCR6 inhibitor 1
CCR7 (cellular pActivity 6.06); CXCR2 (cellular pActivity 4.96) -> CCR7 antagonist 1
CCR8 (agonist; biochemical pActivity 5.7) -> ZK 756326
CCR8 (biochemical pActivity 8.0) -> LMD-009
CCR8 (biochemical pActivity 8.09); KCNH2 (cellular pActivity 4.84) -> AZ084
CCR8 (cellular pActivity 5.31); CCR1 (cellular pActivity 4.91) -> PD220716
CCR8 (cellular pActivity 5.75) -> PD186932
CCR8 (cellular pActivity 6.29); CCR5 (cellular pActivity 5.59); CCR1 (cellular pActivity 6.07) -> PD007843
CCR8 (cellular pActivity 6.63) -> PD187150
CCR8 (cellular pActivity 7.62) -> PD209876
CCR8 (cellular pActivity 8.23) -> CHEMBL380492
CCR8 (cellular pActivity 8.8) -> CCR8 antagonist 1
CCR8 (cellular pActivity 9.0) -> PD171257
CCR9 (antagonist; biochemical pActivity 8.22; cellular pActivity 7.89) -> compound 24 [PMID: 26987013 ]
CCR9 (biochemical pActivity 7.12) -> PD128239
CCR9 (cellular pActivity 6.96) -> PD172960
CCR9 (modulator, antagonist; biochemical pActivity 8.22; cellular pActivity 8.55; drug target); CCR2 (biochemical pActivity 10.0) -> vercirnon
CCRL2 (cellular pActivity 7.4); CCR2 (cellular pActivity 7.4) -> PD081133
CD1D (binding agent) -> AH10-7
CD207 (biochemical pActivity 5.56); MASP2 (biochemical pActivity 4.76); F2 (biochemical pActivity 8.1) -> MELAGATRAN
CD274 (biochemical pActivity 4.03) -> TPP-1 (hydrochloride)
